ventricular trabecula myocardium morphogenesis
Danio rerio, Gene Ontology annotations

The process in which the anatomical structures of the trabecular cardiac ventricle muscle are generated and organized.

Identifier: GO:0003222
Parent terms: is a ventricular cardiac muscle tissue morphogenesis; is a heart trabecula morphogenesis
Aspect: biological process
Evidence codes: IMP mutant phenotype

Genes annotated directly (1):
- mstnb (myostatin b): acts upstream of or within, IMP PMID:29196619
